primary hyperoxaluria type 3
Xenopus tropicalis, Alliance of Genome Resources disease annotations

A primary hyperoxaluria characterized by recurring calcium oxalate stones that has material basis in homozygous or compound heterozygous mutation in the HOGA1 gene on chromosome 10q24.2.

Identifier: DOID:0111672
Synonyms: HOGA1-RELATED CONDITION; HP3; PH III; primary hyperoxaluria type III
Parent terms: is a primary hyperoxaluria
Evidence codes: IEA electronic annotation

Associated genes (1):
- hoga1 (4-hydroxy-2-oxoglutarate aldolase 1): implicated via orthology, IEA based on HOGA1 (Hsa)
